Organism: Sus scrofa
Source: Gene Ontology annotations
Aspect: biological process
Evidence codes: IBA biological aspect of ancestor; IEA electronic annotation

Genes annotated directly (4):
- NUDT19 (nudix hydrolase 19): involved in, IEA
- NUDT7 (nudix hydrolase 7): involved in, IBA
- NUDT8 (nudix hydrolase 8): involved in, IEA
- VNN1 (vanin 1): involved in, IEA

GO term: coenzyme A catabolic process
The chemical reactions and pathways resulting in the breakdown of coenzyme A, 3'-phosphoadenosine-(5')diphospho(4')pantatheine, an acyl carrier in many acylation and acyl-transfer reactions in which the intermediate is a thiol ester.
Identifier: GO:0015938
Synonyms: CoA catabolism; coenzyme A breakdown; coenzyme A catabolism; coenzyme A degradation
Parent terms: is a coenzyme A metabolic process; is a sulfur compound catabolic process; is a purine-containing compound catabolic process; is a nucleoside phosphate catabolic process
